Organism: Rattus norvegicus
Source: miRDB v6.0
Method: targets predicted by MirTarget, scored from 50 to 100; a score above 80 is most likely real

Predicted targets, score 80 to 90 (53):
Ankrd13a, Rcn2, Naa20, Mxi1, Klf5, Fam117b, Pak5, Abhd13, Cpeb1, Kcns3, Rreb1, Sav1, Fbxl3, Prps1, Fgl2, Rai2, Stat4, Mindy3, Tada2b, Idi1, Prkcg, Rlig1, Icmt, Ptpn21, Gnai1,
Prss23, Cops2, Sptlc3, Cox20, Qsox2, Chmp1b, Esrrg, Otud7b, Ap3m1, Hspa4, Srp19, Npas2, Cert1, Rap1a, Smurf2, Ebf2, Blcap, Mthfd1l, Vash2, Tmem263, Tfdp2, Mcl1, Atg14, Ptgfrn, Ermn,
Itm2b, Arpc5, Banp

Predicted targets, score 90 to 100 (16):
Arl8b, Armc1, Cdk13, Cemip2, Ctsl, Gpbp1, Gxylt1, Itgb1, Klhl23, Pbx3, Pcdha4, Pdzd8, Prr9, Spopl, Ywhah, Zfp652

Transcript models since retired from RefSeq, score 80 or more (1):
NM_139263

microRNA: rno-miR-320-3p
